abnormal sensory neuron morphology
Rattus norvegicus, Rat Genome Database, Mammalian Phenotype annotations

any structural anomaly of cells that innervate an effector (muscle or glandular) tissue and are responsible for transmission of sensory impulses

Identifier: MP:0000965
Parent terms: is a abnormal somatic sensory system morphology; is a abnormal neuron morphology
Child terms with annotated genes: abnormal retina photoreceptor morphology (3); abnormal retina horizontal cell morphology (1)

Genes whose perturbation gives this phenotype (1):
- Gla (galactosidase, alpha): PMID:29563343; PMID:34541380

Further genes annotated to more specific terms (4):
- Cacna1f (calcium voltage-gated channel subunit alpha1 F)
- Myo15a (myosin XVA)
- Pde6b (phosphodiesterase 6B)
- Tmem67 (transmembrane protein 67)
